acetylcholine uptake
Macaca mulatta, Gene Ontology annotations

The directed movement of acetylcholine into a cell, typically presynaptic neurons or glial cells. Acetylcholine is a major neurotransmitter and neuromodulator both in the central and peripheral nervous systems. It also acts as a paracrine signal in various non-neural tissues.

Identifier: GO:0051630
Synonyms: acetylcholine import
Parent terms: is a acetylcholine transport
Aspect: biological process
Evidence codes: IEA electronic annotation

Genes annotated directly (1):
- SLC18A3 (solute carrier family 18 member A3): involved in, IEA
